17975224-TableS6
Homo sapiens, Harmonizome dataset GeneSigDB Published Gene Signatures

Study: PMID:17975224
Link: http://genesigdb.org/genesigdb/signaturedetail.jsp?signatureId=17975224-TableS6
Set type: PubMedID
Association: gene-PubMedID associations by PubMedID of publication reporting gene signature
Measurement: association by data aggregation

Genes (212):
CECR2, CA3, CRACR2B, ST14, SDHAF2, MANSC1, ELF5, IBTK, GPR155, SLC35B4, MRPS14, IL33R, CTSO, KCNK5, PREX1, VLDLR, AQP1, DCHS1, ARHGAP30, TRIM37, NME7, NPNT, NFKBID, GBP3, TMEM86A,
BSPRY, RAB11FIP1, VAMP5, GALNT15, CTSC, PRICKLE2, CD93, UHRF1, LAPTM5, ECRG4, NEDD4L, DYRK3, GPR146, LRCH1, CDCA3, CSF2RB, FHIP2A, INTS13, RENBP, CDH13, SLC39A8, PLOD1, RASGRP3, DIAPH3, MPZ,
SECISBP2L, TSPYL3, PPM1B, ZMYM3, JPH2, MBOAT2, RAMP2, ACSS1, MIS18BP1, SYN2, ARAP3, EHF, PPP1CB, RARRES2, PLEKHB2, CCND1, HHIPL2, KRT19, SLC48A1, FLI1, HNF1A, PRKAG2, SYNE4, TGM2, CLDN1,
SHROOM4, INIP, TASP1, PRLR, XPR1, LGALS9, GARRE1, VIRMA, ATRX, PSRC1, SENP5, PARP14, RNPC3, GIMAP4, NAT8B, CDS2, C10orf90, PARD6B, NRP2, MED14, LRRC3, PLTP, SCARF2, UGCG, CRNKL1,
ACVR2A, THSD7A, CAVIN3, MLPH, TFRC, PRKCB, CCL21, FLT1, THRSP, PLBD1, TUT7, ST8SIA4, NFIA, RBM47, NEO1, MPZL3, C1QB, PPP1R18, BCL6B, HYKK, PROCR, ERBB3, DNAJC6, LDB2, PLET1,
YARS2, ACP5, LTF, PDE2A, FAM234B, PRELP, COBL, ZNF667, FLT4, PKP2, ITGA5, C5AR1, DEPP1, STX1A, KIFC1, PTPRB, BCL2L14, HMOX1, SERPINB9, MGST1, NHERF1, CCDC3, NR4A2, ATP1B1, ENAH,
CMAS, FHDC1, CEL, SULT1A1, TSLP, SLC36A2, ANGPTL4, DNAJC1, CLEC14A, TXNIP, PDCD10, OMD, BNIPL, KBTBD11, GIMAP8, KCNN4, C1orf54, TF, TRIM2, MFSD6, ADGRL4, CXCL14, NPR2, KLF7, TRPS1,
ESAM, CASTOR2, SCML4, SPTBN2, LSM12, PVT1, SMYD5, IFI44, FMOD, VSIR, PEX11A, BPNT1, FKBP1A, IFNAR2, RIPOR1, TRMT10A, PNP, MYO5C, ARAF, ATP6V1B1, NOTCH4, ICAM2, CTSB, FRMD4B, ST3GAL6,
CD47, SHMT1, PCDHB3, ARHGAP18, ATG10, CLIC6, TTC14, HSPA13, QNG1, KDM6B, ROBO4, PCGF6
